Organism: Homo sapiens
Source: DSigDB
Evidence: PubChem bioassay activity

Targets (1):
- NR1I2 (nuclear receptor subfamily 1 group I member 2): Potency 14.1254 uM

Compound: prometryn
